valine degradation I
Mus musculus, MouseCyc, ConsensusPathDB

Genes (8):
- Echs1 (enoyl Coenzyme A hydratase, short chain, 1, mitochondrial)
- Ehhadh (enoyl-Coenzyme A, hydratase/3-hydroxyacyl Coenzyme A dehydrogenase)
- Bcat2 (branched chain aminotransferase 2, mitochondrial)
- Acad8 (acyl-Coenzyme A dehydrogenase family, member 8)
- Hibadh (3-hydroxyisobutyrate dehydrogenase)
- Abat (4-aminobutyrate aminotransferase)
- Bcat1 (branched chain aminotransferase 1, cytosolic)
- Hibch (3-hydroxyisobutyryl-Coenzyme A hydrolase)
